Organism: Homo sapiens
Source: Harmonizome dataset HMDB Metabolites of Enzymes
Set type: metabolite
Association: protein-metabolite associations by manual literature curation
Measurement: association by literature curation

Genes (34):
- APOA1 (apolipoprotein A1)
- APOA4 (apolipoprotein A4)
- APOA5 (apolipoprotein A5)
- APOB (apolipoprotein B)
- APOC3 (apolipoprotein C3)
- APOE (apolipoprotein E)
- CD36 (CD36 molecule (CD36 blood group))
- CEL (carboxyl ester lipase)
- CES1 (carboxylesterase 1)
- CETP (cholesteryl ester transfer protein)
- CPT1A (carnitine palmitoyltransferase 1A)
- CPT1B (carnitine palmitoyltransferase 1B)
- CPT2 (carnitine palmitoyltransferase 2)
- DGAT1 (diacylglycerol O-acyltransferase 1)
- DGAT2 (diacylglycerol O-acyltransferase 2)
- LIPA (lipase A, lysosomal acid type)
- LIPC (lipase C, hepatic type)
- LIPE (lipase E, hormone sensitive type)
- LIPF (lipase F, gastric type)
- LIPG (lipase G, endothelial type)
- LPL (lipoprotein lipase)
- MGLL (monoglyceride lipase)
- MOGAT1 (monoacylglycerol O-acyltransferase 1)
- MOGAT2 (monoacylglycerol O-acyltransferase 2)
- MOGAT3 (monoacylglycerol O-acyltransferase 3)
- MTTP (microsomal triglyceride transfer protein)
- P4HB (prolyl 4-hydroxylase subunit beta)
- PLB1 (phospholipase B1)
- PNLIP (pancreatic lipase)
- PNLIPRP1 (pancreatic lipase related protein 1)
- PNLIPRP2 (pancreatic lipase related protein 2 (gene/pseudogene))
- PNPLA3 (patatin like domain 3, 1-acylglycerol-3-phosphate O-acyltransferase)
- PNPLA4 (patatin like domain 4, phospholipase and triacylglycerol lipase)
- SLC27A1 (solute carrier family 27 member 1)

Gene list: TG(24:0/14:0/20:3n6)
Link: http://www.hmdb.ca/metabolites/HMDB47017
